# ROS-50

Organism: Homo sapiens
Source: Enrichr library DepMap WG CRISPR Screens Sanger CellLines 2019
Set type: genes whose CRISPR knockout reduces the fitness of a cancer cell line
Resource: https://depmap.org/

Genes (188):
ACIN1, ACO2, ACR, ACSS2, ACTR3C, ACTR8, ADAR, AGAP3, AGPAT1, AKTIP, AMY1B, AP1S2, APH1B, ARFRP1, ASH2L, ATP1B3, ATP5PB, AZIN1, BAK1, BAP1, BID, BRWD1, BTRC, BUD13, C12orf75,
CASP8, CCDC144NL, CCNB1, CCND2, CDK2, CDK6, CDRT15, CELSR2, CEND1, CFL1, CHKA, CMC1, CMTR1, COX19, COX6A1, COXFA4, CPOX, CSTA, CXXC1, DDX3Y, DDX42, DEFB103B, DEFB125, DNAJC9, DNM1L,
DNMT1, DPY30, DVL1, DYDC1, EBF1, EIF4G1, EIF4G2, EMC3, EMC7, EP300, EP400, EPC1, ETNK1, FANCI, FAR2, FBXO11, FBXO7, FECH, FLCN, FNIP1, FOXK1, FOXO1, FRG2B, FTH1, GABPB1,
GADD45A, GART, GFER, GOLGA8M, GPX4, GTF2H3, GTF2IRD2B, H2AZ1, H2BC17, HAPLN2, HGS, HNRNPM, HUWE1, IFNA4, IPPK, IREB2, ISY1-RAB43, ITSN2, KAT2A, KCNJ9, KRT86, KRTAP4-7, KRTAP5-8, LAMTOR2, LGALS9,
LGALS9C, LIMS4, LRRC37A3, MAPK14, MARCHF5, MCL1, MED12, MED16, MED19, MED23, MIOS, MLST8, MMGT1, MRGBP, MRPL28, MRPL35, MRPL38, MRPL43, MYB, MYBL2, MYH9, NAIP, NAMPT, NBPF4, NDE1,
NELFE, NFE2L3, NMT1, NXT1, OCM, PCP4L1, PELO, PGAM1, PIM2, POU2AF1, PPP1R14B, PPP1R15B, PPP4R2, PRAC1, PRAMEF1, PRP4K, PSMC5, PTMA, RNF8, RPL26L1, RRAGA, RRAGC, RTEL1, SART1, SDHD,
SH3GL1, SINHCAF, SLC25A38, SLC26A3, SLC4A7, SMG7, SSX3, TADA2B, TADA3, TAF13, TAF6L, TAFAZZIN, TCP11X2, THRAP3, TMEM167A, TOMM20, TOX4, TRAPPC13, TRIM28, UBE2N, UGT2A3, UMPS, UQCRH, UROD, USP8,
VCF2, VCX, VCX2, VHL, VPS72, WDR24, WDR7, WNK1, XIAP, YWHAE, ZC3H4, ZMYND8, ZNF141
